Organism: Homo sapiens
Source: Human Phenotype Ontology gene annotations

Genes with this phenotype in their diseases (1):
- GNB2 (G protein subunit beta 2): neurodevelopmental disorder with hypotonia and dysmorphic facies (OMIM:619503, 1/12)

Phenotype: Ascending aorta hypoplasia
Significant luminal narrowing of a long segment of or the entire ascending aorta.
Identifier: HP:0031935
Parent terms: is a Abnormal ascending aorta morphology
